# retinol

Organism: Homo sapiens
Source: DSigDB
Evidence: approved drug, PubChem bioassay activity

Targets (18):
- CXCL8 (C-X-C motif chemokine ligand 8): Potency 37.578 uM
- KCNH2 (potassium voltage-gated channel subfamily H member 2): Potency 14.1254 uM
- AR (androgen receptor): Potency 61.8773 uM; AR Potency (uM) 72.3029 uM
- GRK2 (G protein-coupled receptor kinase 2)
- ALDH1A1 (aldehyde dehydrogenase 1 family member A1): Potency 5.9672 uM; Potency 25.1189 uM
- HSPB1 (heat shock protein family B (small) member 1): Ratio Potency (uM) 49.5839 uM; Ratio Potency (uM) 60.1915 uM
- RBP4 (retinol binding protein 4): Kd 0.182 uM
- ESR1 (estrogen receptor 1): Potency 0.9439 uM; Potency 3.1623 uM; Potency 7.7899 uM; Potency 8.4852 uM
- PPARG (peroxisome proliferator activated receptor gamma)
- NR1I2 (nuclear receptor subfamily 1 group I member 2): Potency 2.8184 uM; Potency 7.0795 uM
- MAPT (microtubule associated protein tau)
- SIRT5 (sirtuin 5)
- NFE2L2 (NFE2 like bZIP transcription factor 2): Potency 42.1632 uM; Potency 57.4322 uM; Ratio Potency (uM) 59.6791 uM; Ratio Potency (uM) 61.8773 uM
- TDP1 (tyrosyl-DNA phosphodiesterase 1): Potency 20.5962 uM
- CYP19A1 (cytochrome P450 family 19 subfamily A member 1): Potency 28.7843 uM
- HTT (huntingtin)
- NR3C1 (nuclear receptor subfamily 3 group C member 1): Potency 55.6341 uM
- UCHL5 (ubiquitin C-terminal hydrolase L5)
